GO term: daunorubicin metabolic process
Species: Mus musculus
Database: Gene Ontology annotations
Description: The chemical reactions and pathways involving daunorubicin, a chemotherapeutic of the anthracycline family that is given as a treatment for some types of cancer.
Identifier: GO:0044597
Parent terms: is a glycoside metabolic process; is a polyketide metabolic process; is a ketone metabolic process
Aspect: biological process
Evidence codes: IBA biological aspect of ancestor; IEA electronic annotation; ISO sequence orthology

Genes annotated directly (3):
- Akr1a1 (aldo-keto reductase family 1, member A1): involved in, IEA; ISO
- Akr1b1 (aldo-keto reductase family 1 member B): involved in, IEA; ISO
- Cbr4 (carbonyl reductase 4): involved in, IEA; ISO

Genes annotated directly: involved in, IBA (5):
- Akr1c21 (aldo-keto reductase family 1, member C21)
- Akr1c13 (aldo-keto reductase family 1, member C13)
- Akr1c18 (aldo-keto reductase family 1, member C18)
- Akr1c6 (aldo-keto reductase family 1, member C6)
- Akr1c19 (aldo-keto reductase family 1, member C19)
